Specific Granule Deficiency
Homo sapiens, Harmonizome dataset DisGeNET Gene-Disease Associations

Link: https://www.disgenet.org/browser/0/1/0/C0398593
Set type: disease
Association: gene-disease associations curated from genetic association studies
Measurement: genetic association by data aggregation from genome-wide association and other genetic association studies

Genes (11):
- BPI (bactericidal permeability increasing protein)
- CEBPA (CCAAT enhancer binding protein alpha)
- CEBPE (CCAAT enhancer binding protein epsilon)
- EBP (EBP cholestenol delta-isomerase)
- ELANE (elastase, neutrophil expressed)
- GFI1 (growth factor independent 1 transcriptional repressor)
- HDAC1 (histone deacetylase 1)
- HP (haptoglobin)
- LTF (lactotransferrin)
- MPO (myeloperoxidase)
- SMARCD2 (SWI/SNF related BAF chromatin remodeling complex subunit D2)
